Gene list: PMC4322580-sdata20149.pdf-5-AKT 1 AKT1
Species: Homo sapiens
Database: Enrichr library Rummagene kinases
Study: PMC4322580
Set type: gene sets mined from supplementary tables of open-access papers
Resource: https://rummagene.com/

Genes (23):
APP, ATF2, EGFR, EPOR, ERAL1, GSK3B, LYN, MAP2K1, MAP2K3, MAP2K6, MAPK3, MAPK8, MAPK9, NFKBIA, PDGFRB, PTK2, PTPN11, RORC, RPS6, RPS6KA1, SRC, STAT3, WNK1
